Organism: Candidozyma auris
Source: Gene Ontology annotations
Aspect: biological process
Evidence codes: IEA electronic annotation

Genes annotated directly: acts upstream of or within, IEA (6):
B9J08_000058, B9J08_001578, B9J08_003514, B9J08_005428, CJI97_004834, CJI97_005391

GO term: L-cysteine biosynthetic process
The chemical reactions and pathways resulting in the formation of L-cysteine, 2-amino-3-mercaptopropanoic acid.
Identifier: GO:0019344
Synonyms: cysteine anabolism; cysteine biosynthesis; cysteine formation; cysteine synthesis
Parent terms: is a sulfur amino acid biosynthetic process; is a serine family amino acid biosynthetic process; is a proteinogenic amino acid biosynthetic process
